GO term: thermosensory behavior
Species: Bos taurus
Database: Gene Ontology annotations
Description: Behavior that is dependent upon the sensation of temperature.
Identifier: GO:0040040
Synonyms: behavioral response to temperature stimulus; behavioural response to temperature stimulus; thermosensory behaviour
Parent terms: is a behavior; is a response to temperature stimulus
Aspect: biological process
Evidence codes: IEA electronic annotation

Genes annotated directly (1):
- SCN11A (sodium voltage-gated channel alpha subunit 11): involved in, IEA
